Relations of Homo sapiens HLA-DMA in curated interaction databases, through Pathway Commons

HLA-DMA interacts with B3GAT1 (BioGRID) [PMID 21988832]; CD74 (IntAct/HPRD) [PMID 8574855, 21131964]; CD82 (HPRD) [PMID 9759843]; HLA-DMB (BIND/IntAct/DIP/HPRD) [PMID 8574855, 9768757, 21131964, 23222639, 23260142]; HLA-DOA (IntAct/HPRD) [PMID 9311912, 23222639]; HLA-DOB (IntAct) [PMID 23222639]; HLA-DRA (IntAct/HPRD) [PMID 9371817, 21131964, 23260142]; HLA-DRB1 (IntAct/BioGRID/HPRD) [PMID 9371817, 11070170, 21131964]; MBP (IntAct) [PMID 21131964, 23260142]; MEP1B (IntAct) [PMID 27180358]; RUNX1 (BioGRID) [PMID 22498736]; U2AF2 (BioGRID) [PMID 21988832].